CCN2 (Homo sapiens): relations recorded in MSigDB transcription factor motif sets

CCN2 has its expression controlled by AHR; CEBPA; CUX1; FOXA1; FOXF2; FOXL1; HNF4A; ITGAL; MAZ; MEF2A; NR1H4; NR3C1; PITX2; REL; RELA; SRF; STAT3; TEAD1 [PMID 18579750, 19324876, 19324877, 20110263]; ZEB1.